Relations of Homo sapiens SSRP1 in curated interaction databases, through Pathway Commons (part 2 of 2)

SSRP1 interacts with NCBP1 (BioGRID) [PMID 35271311]; NCBP2 (BioGRID) [PMID 35271311]; NCL (IntAct) [PMID 15047060]; NCOA5 (BioGRID) [PMID 35271311]; NCOR1 (BioGRID) [PMID 35271311]; NCOR2 (BIND) [PMID 15616580]; NCSTN (BioGRID) [PMID 22939629]; NEDD8 (IntAct) [PMID 18274552]; NEDD8-MDP1 (BioGRID) [PMID 35271311]; NEK9 (IntAct/BioGRID/HPRD) [PMID 14660563, 16902406]; NELFA (BioGRID) [PMID 35271311]; NELFB (BioGRID) [PMID 35271311]; NELL1 (IntAct) [PMID 21723284]; NF2 (BioGRID) [PMID 26549023]; NFATC2 (BioGRID) [PMID 27637333]; NIPBL (BioGRID) [PMID 35271311]; NKX2-1 (BioGRID) [PMID 28192407]; NLE1 (BioGRID) [PMID 37689310]; NOLC1 (BioGRID) [PMID 26344197]; NOP2 (BioGRID) [PMID 22939629]; NOP56 (BioGRID) [PMID 34079125]; NPM1 (IntAct/BioGRID) [PMID 15047060, 35831314]; NR2C2 (BioGRID) [PMID 30463901]; NRP1 (BioGRID) [PMID 34709727]; NTRK1 (BioGRID) [PMID 25921289].
SSRP1 interacts with NTS (BIND) [PMID 15616580]; NUP43 (BioGRID) [PMID 37689310]; NUP93 (BioGRID) [PMID 35831314]; OBSL1 (BioGRID) [PMID 24711643]; OTUD5 (BioGRID) [PMID 30508113]; OVOL2 (BioGRID) [PMID 35896951]; PABPC1 (BioGRID) [PMID 35831314]; PABPN1 (BioGRID) [PMID 35271311]; PAF1 (BioGRID) [PMID 22939629, 26344197, 35271311]; PAK4 (IntAct) [PMID 29100370]; PARP1 (IntAct/BioGRID) [PMID 24463511, 28514442, 34079125, 35013556, 35271311]; PBDC1 (BioGRID) [PMID 22863883]; PBRM1 (BioGRID) [PMID 35271311]; PCF11 (BioGRID) [PMID 35271311]; PCNA (BioGRID) [PMID 35271311]; PFDN5 (BIND) [PMID 15616580]; PHAX (IntAct/BioGRID) [PMID 26496610]; PHB1 (IntAct) [PMID 15047060]; PHF10 (BioGRID) [PMID 35271311]; PHF14 (BioGRID) [PMID 35271311]; PHF2 (BioGRID) [PMID 35271311]; PHF3 (BioGRID) [PMID 35271311]; PHGDH (BioGRID) [PMID 22939629]; PHIP (BioGRID) [PMID 29089422, 35271311]; PIK3R1 (BioGRID) [PMID 26839216].
SSRP1 interacts with PLEKHA4 (BioGRID) [PMID 31091453]; PLRG1 (BioGRID) [PMID 35271311]; PNKP (BioGRID) [PMID 15385968, 35271311]; PNN (BioGRID) [PMID 35271311]; POLA1 (BioGRID) [PMID 35271311]; POLA2 (BioGRID) [PMID 35271311]; POLB (IntAct/BioGRID) [PMID 26186194, 28514442, 35271311]; POLD3 (BioGRID) [PMID 35271311]; POLE (BioGRID) [PMID 35271311]; POLE3 (BioGRID) [PMID 35271311]; POLL (IntAct/BioGRID) [PMID 27173435]; POLR1A (IntAct/BioGRID) [PMID 19214185]; POLR1B (IntAct) [PMID 19214185]; POLR1C (IntAct) [PMID 19214185]; POLR1D (IntAct) [PMID 19214185]; POLR1E (IntAct/BioGRID) [PMID 19214185, 34079125]; POLR1G (IntAct/BioGRID) [PMID 19214185, 34079125]; POLR2A (IntAct/BioGRID) [PMID 19214185, 35271311]; POLR2B (BioGRID) [PMID 35271311]; POLR2C (BioGRID) [PMID 35271311]; POLR2D (BioGRID) [PMID 35271311]; POLR2E (IntAct/BioGRID) [PMID 19214185, 35271311]; POLR2G (BioGRID) [PMID 35271311]; POLR2H (IntAct) [PMID 19214185]; POLR2J (BioGRID) [PMID 35271311].
SSRP1 interacts with POLR2K (BioGRID) [PMID 35271311]; POLR2L (IntAct) [PMID 19214185]; POLR3E (IntAct/BioGRID) [PMID 19214185]; PPHLN1 (BioGRID) [PMID 35271311]; PPIE (BioGRID) [PMID 35271311]; PPIH (BioGRID) [PMID 35271311]; PPIL1 (BioGRID) [PMID 35271311]; PPM1B (BioGRID) [PMID 33961781]; PPP1CA (BioGRID) [PMID 35271311]; PPP1CB (BioGRID) [PMID 35271311]; PPP1CC (BioGRID) [PMID 35271311]; PPP1R10 (BioGRID) [PMID 35271311]; PPP1R15A (IntAct) [PMID 29109149]; PPP1R8 (BioGRID) [PMID 35271311]; PPP2CB (BioGRID) [PMID 35271311]; PPP2R1B (BioGRID) [PMID 35271311]; PPWD1 (BioGRID) [PMID 35271311]; PQBP1 (BioGRID) [PMID 35271311]; PRC1 (BioGRID) [PMID 31586073]; PRDM16 (BioGRID) [PMID 30462309]; PRIM2 (BioGRID) [PMID 35271311]; PRKAR1A (IntAct) [PMID 20195357]; PRKDC (IntAct/BioGRID) [PMID 24463511, 35271311]; PRKN (BioGRID) [PMID 35256949, 35509820]; PRP4K (BioGRID) [PMID 35271311].
SSRP1 interacts with PRPF19 (BioGRID) [PMID 35271311]; PRPF3 (BioGRID) [PMID 35271311]; PRPF31 (BioGRID) [PMID 35271311]; PRPF4 (BioGRID) [PMID 35271311]; PRPF40A (BioGRID) [PMID 35271311]; PRPF6 (BioGRID) [PMID 35271311]; PRPF8 (IntAct/BioGRID/HPRD) [PMID 15034300, 35271311, 35831314]; PRPSAP2 (BioGRID) [PMID 35271311]; PRRC2A (BioGRID) [PMID 35271311]; PSMD6 (BioGRID) [PMID 26344197]; PTBP3 (IntAct) [PMID 22575643]; PTEN (BioGRID) [PMID 31685992]; PTPN11 (IntAct) [PMID 35384245]; PYHIN1 (BioGRID) [PMID 28077445]; RAB1A (BioGRID) [PMID 26344197]; RAB1B (BioGRID) [PMID 26344197]; RACK1 (IntAct) [PMID 15047060]; RAD18 (BioGRID) [PMID 31076518]; RAF1 (BioGRID) [PMID 36244648]; RAI1 (BioGRID) [PMID 35271311]; RALY (BioGRID) [PMID 35271311]; RAN (IntAct/HPRD) [PMID 12101123, 15047060]; RANBP2 (BioGRID) [PMID 35271311]; RARA (BioGRID) [PMID 35831314]; RASAL1 (BIND) [PMID 15616580].
SSRP1 interacts with RBBP4 (BioGRID) [PMID 35271311]; RBBP5 (BioGRID) [PMID 35271311, 37689310]; RBBP6 (BioGRID) [PMID 35271311]; RBM10 (BioGRID) [PMID 35271311]; RBM14 (BioGRID) [PMID 22939629]; RBM15 (BioGRID) [PMID 18036521, 35271311]; RBM22 (BioGRID) [PMID 35271311]; RBM39 (BioGRID) [PMID 28302793]; RBM8A (BioGRID) [PMID 35271311]; RBMX (BioGRID) [PMID 35271311]; RCHY1 (BioGRID) [PMID 34091597]; RCL1 (BioGRID) [PMID 35271311]; RECQL4 (BioGRID) [PMID 29229926]; REXO1 (BioGRID) [PMID 35271311]; RFC1 (BioGRID) [PMID 35271311]; RFC2 (BioGRID) [PMID 35271311]; RFC3 (BioGRID) [PMID 35271311]; RFC4 (BioGRID) [PMID 35271311]; RFC5 (BioGRID) [PMID 35271311]; RHOBTB1 (BioGRID) [PMID 31871319]; RHOBTB2 (BioGRID) [PMID 31871319]; RHOD (BioGRID) [PMID 31871319]; RHOF (BioGRID) [PMID 31871319]; RHOV (BioGRID) [PMID 31871319]; RIF1 (BioGRID) [PMID 35271311].
SSRP1 interacts with RING1 (BioGRID) [PMID 35831314]; RLF (BioGRID) [PMID 35271311]; RND2 (BioGRID) [PMID 31871319]; RND3 (BioGRID) [PMID 31871319]; RNF146 (IntAct/BioGRID) [PMID 21799911, 26186194, 28514442, 33961781]; RNF169 (IntAct) [PMID 21252943]; RNF2 (BioGRID) [PMID 24457600]; RNPS1 (BioGRID) [PMID 35271311]; ROBO2 (IntAct/HPRD) [PMID 16169070]; ROR1 (IntAct/BioGRID) [PMID 35384245]; RPA2 (IntAct/BioGRID) [PMID 26186194, 28514442, 33961781]; RPA4 (BioGRID) [PMID 26186194, 33961781]; RPL11 (IntAct/BioGRID) [PMID 15047060, 35271311]; RPL18 (IntAct) [PMID 15047060]; RPL22 (IntAct) [PMID 15047060]; RPL5 (BioGRID) [PMID 35271311]; RPL7 (IntAct) [PMID 15047060]; RPL7A (IntAct) [PMID 15047060]; RPLP0 (IntAct) [PMID 15047060]; RPLP1 (IntAct) [PMID 15047060]; RPRD1A (BioGRID) [PMID 35271311]; RPRD1B (BioGRID) [PMID 35271311]; RPRD2 (BioGRID) [PMID 35271311]; RPS10 (IntAct) [PMID 15047060]; RPS12 (IntAct) [PMID 15047060].
SSRP1 interacts with RPS13 (IntAct) [PMID 15047060]; RPS18 (IntAct) [PMID 15047060]; RPS19 (IntAct) [PMID 15047060]; RPS24 (IntAct) [PMID 15047060]; RPS3A (IntAct) [PMID 15047060]; RPS4X (IntAct/BioGRID) [PMID 15047060, 35271311]; RPS7 (IntAct) [PMID 15047060]; RPS8 (IntAct) [PMID 15047060]; RPS9 (IntAct) [PMID 15047060]; RPSA (IntAct) [PMID 15047060]; RRP1B (IntAct) [PMID 20926688]; RSF1 (BioGRID) [PMID 35271311, 35831314]; RSL1D1 (BioGRID) [PMID 35271311]; RSRC1 (BioGRID) [PMID 35271311]; RTF1 (BioGRID) [PMID 22939629, 26344197]; RTN1 (BioGRID) [PMID 33961781]; RUVBL1 (IntAct) [PMID 24463511]; RUVBL2 (IntAct) [PMID 24463511]; S100A9 (BioGRID) [PMID 22939629]; SAFB (BioGRID) [PMID 35271311]; SAFB2 (BioGRID) [PMID 35271311]; SAP18 (BioGRID) [PMID 22939629, 26344197, 35271311]; SART1 (BioGRID) [PMID 35271311]; SATB2 (BioGRID) [PMID 35271311]; SBF1 (BioGRID) [PMID 25659891].
SSRP1 interacts with SBNO1 (BioGRID) [PMID 22863883]; SCAF1 (BioGRID) [PMID 35271311]; SCAF11 (BioGRID) [PMID 35271311]; SCAF4 (BioGRID) [PMID 35271311]; SDAD1 (BioGRID) [PMID 35271311]; SDHA (IntAct/BioGRID) [PMID 29128334]; SEC24C (BioGRID) [PMID 22863883]; SENP3 (BioGRID) [PMID 26511642]; SETD2 (BioGRID) [PMID 35271311]; SETD5 (BioGRID) [PMID 35271311]; SETX (BioGRID) [PMID 35271311]; SF3B1 (BioGRID) [PMID 22939629]; SHCBP1 (BioGRID) [PMID 35831314]; SIRT6 (BioGRID) [PMID 34244565]; SKIC8 (BioGRID) [PMID 35271311]; SLC16A11 (IntAct) [PMID 28666119]; SLTM (BioGRID) [PMID 35271311]; SMARCA1 (BioGRID) [PMID 35271311]; SMARCA4 (BioGRID) [PMID 35271311]; SMARCA5 (BioGRID) [PMID 35271311, 35831314]; SMARCAD1 (BioGRID) [PMID 21549307]; SMARCB1 (BioGRID) [PMID 35271311]; SMARCC1 (BioGRID) [PMID 35271311]; SMURF1 (BioGRID) [PMID 34662580]; SNIP1 (BioGRID) [PMID 30404004].
SSRP1 interacts with SNRNP200 (BioGRID) [PMID 35271311]; SNRNP40 (BioGRID) [PMID 35271311, 37689310]; SNRNP70 (BioGRID) [PMID 35271311]; SNRPA (BioGRID) [PMID 35271311]; SNRPC (BioGRID) [PMID 35271311]; SNRPD1 (BioGRID) [PMID 35271311]; SNRPD2 (BioGRID) [PMID 35271311]; SNRPF (BIND/BioGRID) [PMID 15616580, 35271311]; SNW1 (BioGRID) [PMID 35271311]; SOAT2 (BIND) [PMID 15616580]; SON (BioGRID) [PMID 35271311]; SOX2 (BioGRID) [PMID 21280222]; SP1 (BIND) [PMID 15616580]; SPI1 (DIP/HPRD) [PMID 7594592]; SPICE1 (IntAct/BioGRID) [PMID 26638075]; SPIN1 (BioGRID) [PMID 26186194, 35271311]; SPIN2B (IntAct/BioGRID) [PMID 26186194, 28514442]; SPTY2D1 (BioGRID) [PMID 35271311]; SRCAP (IntAct) [PMID 24463511]; SREK1 (BioGRID/HPRD) [PMID 14559993]; SRF (BioGRID/HPRD) [PMID 10336466]; SRFBP1 (BioGRID) [PMID 33961781]; SRPK1 (IntAct/BioGRID/HPRD) [PMID 15034300, 35271311, 35831314]; SRRM1 (BioGRID) [PMID 35271311]; SRRM2 (BioGRID) [PMID 35271311].
SSRP1 interacts with SRRT (BioGRID) [PMID 35271311, 35831314]; SRSF1 (IntAct) [PMID 19116412]; SRSF6 (BioGRID) [PMID 35271311]; SRSF9 (BioGRID) [PMID 35271311]; SSB (BioGRID) [PMID 35271311, 35831314]; SSBP1 (BioGRID) [PMID 32877691]; SSH1 (BioGRID) [PMID 33961781]; SSTR1 (BioGRID) [PMID 33961781]; STIP1 (BioGRID) [PMID 33239621]; SUB1 (BioGRID) [PMID 35271311]; SUGP2 (BioGRID) [PMID 35271311]; SUMO1 (BioGRID) [PMID 35271311]; SUMO2 (BioGRID) [PMID 19394292]; SUPT16H (IntAct/DIP/BioGRID/HPRD) [PMID 12393879, 14660563, 16682447, 16713563, 16902406, 19214185 and 13 more]; SUPT4H1 (BioGRID) [PMID 35271311]; SUPT5H (BioGRID) [PMID 35271311]; SUPT6H (IntAct/BioGRID) [PMID 28514442, 35271311]; SUZ12 (BioGRID) [PMID 27634302]; SYMPK (BioGRID) [PMID 35271311]; SYNCRIP (BioGRID) [PMID 35271311]; TAF15 (BioGRID) [PMID 35271311]; TARDBP (BioGRID) [PMID 35271311]; TASOR (BioGRID) [PMID 35271311]; TBL1X (BioGRID) [PMID 35271311]; TBL1XR1 (BioGRID) [PMID 35271311].
SSRP1 interacts with TBX3 (BIND) [PMID 15616580]; TCERG1 (BioGRID) [PMID 35271311]; TDP1 (BioGRID) [PMID 35271311]; TECTB (BioGRID) [PMID 33961781]; TEK (IntAct/BioGRID) [PMID 35384245]; TERF2 (BioGRID) [PMID 35271311]; TERF2IP (BioGRID) [PMID 35271311]; TFAP2A (BioGRID) [PMID 35271311]; THOC1 (BioGRID) [PMID 35271311]; THOC5 (BioGRID) [PMID 35271311]; THOC6 (BioGRID) [PMID 35271311]; THOC7 (BioGRID) [PMID 35271311]; THRAP3 (BioGRID) [PMID 26344197, 35271311]; TIMELESS (IntAct/BioGRID) [PMID 28514442, 33961781, 35271311]; TIPARP (BioGRID) [PMID 35439318]; TIPIN (BioGRID) [PMID 35271311]; TNPO1 (IntAct) [PMID 15047060]; TONSL (IntAct/BioGRID) [PMID 21055985, 21113133, 25184681, 28514442, 33961781, 35271311]; TOP1 (BioGRID) [PMID 35271311]; TOP1MT (BioGRID) [PMID 35271311]; TOP2A (IntAct/BioGRID/HPRD) [PMID 15034300, 26344197, 35271311, 35831314]; TOP2B (BioGRID) [PMID 35271311]; TOP3B (BioGRID) [PMID 34709727]; TOX4 (BioGRID) [PMID 35271311]; TP53 (BioGRID) [PMID 32807901].
SSRP1 interacts with TRA2A (BioGRID) [PMID 35271311]; TRA2B (BioGRID) [PMID 35271311]; TRAPPC8 (IntAct/BioGRID) [PMID 28514442, 33961781]; TRIM24 (BioGRID) [PMID 30479348, 31753913, 35271311]; TRIM28 (BioGRID) [PMID 29955894]; TRIM33 (IntAct/BioGRID) [PMID 20603019, 35271311, 36261009]; TRIM67 (BioGRID) [PMID 36215168]; TRRAP (IntAct) [PMID 24463511]; TUBA1A (IntAct) [PMID 15047060]; TUBB (IntAct) [PMID 15047060]; TXNDC2 (BioGRID) [PMID 33961781]; TXNL4A (BioGRID) [PMID 35271311]; UBB (IntAct) [PMID 15047060]; UBE2I (BioGRID) [PMID 15561718]; UBE2O (BioGRID) [PMID 36273042]; UBR5 (BioGRID) [PMID 27647897]; UCHL3 (BioGRID) [PMID 30559450]; UFL1 (BioGRID) [PMID 32807901]; UHRF1 (BioGRID) [PMID 35271311]; UHRF2 (BioGRID) [PMID 34111398]; UPF3A (BioGRID) [PMID 35271311]; USP14 (BioGRID) [PMID 30425250]; USP39 (BioGRID) [PMID 35271311]; VCAM1 (IntAct/BioGRID) [PMID 19738201, 22623428]; VDAC1 (IntAct/BioGRID) [PMID 15047060, 29128334].
SSRP1 interacts with VDAC2 (IntAct) [PMID 15047060]; VDAC3 (IntAct) [PMID 15047060]; VIM (IntAct) [PMID 15047060]; VIRMA (BioGRID) [PMID 35271311, 35831314]; VPS72 (IntAct) [PMID 24463511]; VRK1 (BioGRID) [PMID 28927264]; WDHD1 (BioGRID) [PMID 35271311]; WDR11 (BioGRID) [PMID 35831314]; WDR5 (BioGRID) [PMID 33022573]; WDR76 (IntAct/BioGRID) [PMID 25817432, 28514442]; WDR82 (BioGRID) [PMID 35271311]; WNK1 (BIND) [PMID 15616580]; WTAP (BioGRID) [PMID 35271311]; WWP2 (BioGRID) [PMID 31048545]; XPC (IntAct/BioGRID) [PMID 28514442, 33961781, 35271311]; XPO1 (BioGRID) [PMID 26673895, 35271311]; XRCC1 (BioGRID) [PMID 35271311]; XRCC5 (IntAct/BioGRID) [PMID 21679440, 24463511, 35271311]; XRCC6 (IntAct/BioGRID) [PMID 24463511, 28514442, 30585729, 35271311]; YBX1 (IntAct) [PMID 15047060]; YEATS4 (IntAct) [PMID 24463511]; YLPM1 (BioGRID) [PMID 35271311]; YTHDC1 (BioGRID) [PMID 35271311]; YWHAH (IntAct/BioGRID) [PMID 36931259]; ZBTB2 (BioGRID) [PMID 33301849].
SSRP1 interacts with ZC3H11A (BioGRID) [PMID 35271311]; ZC3H13 (BioGRID) [PMID 35831314]; ZC3H14 (BioGRID) [PMID 35271311]; ZC3H18 (BioGRID) [PMID 26344197, 29298432, 35271311]; ZC3H4 (BioGRID) [PMID 35271311]; ZCCHC8 (BioGRID) [PMID 35271311]; ZFC3H1 (BioGRID) [PMID 35271311]; ZFP62 (BioGRID) [PMID 35271311]; ZFP91 (BioGRID) [PMID 35831314]; ZFR (BioGRID) [PMID 35271311]; ZMAT2 (BioGRID) [PMID 35271311]; ZMYND8 (BioGRID) [PMID 35271311]; ZNF22 (BioGRID) [PMID 35271311]; ZNF257 (IntAct/BioGRID) [PMID 30021884]; ZNF326 (BioGRID) [PMID 35271311]; ZNF330 (BioGRID) [PMID 34079125]; ZNF384 (BioGRID) [PMID 35271311]; ZNF512 (BioGRID) [PMID 35271311]; ZNF592 (BioGRID) [PMID 35271311]; ZNF638 (BioGRID) [PMID 35271311]; ZNF644 (BioGRID) [PMID 35271311]; ZNF655 (BioGRID) [PMID 35271311]; ZNF687 (BioGRID) [PMID 35271311]; ZNF830 (BioGRID) [PMID 35271311]; ZNHIT1 (IntAct) [PMID 24463511].
SSRP1 interacts with ZRANB1 (BioGRID) [PMID 35944360].
SSRP1 is in a complex with BMI1 (CORUM) [PMID 15009096]; CALM1 (CORUM) [PMID 16522924]; CALM2 (CORUM) [PMID 16522924]; CALM3 (CORUM) [PMID 16522924]; CALR (CORUM) [PMID 16522924]; CBX3 (CORUM) [PMID 15009096]; CBX8 (CORUM) [PMID 15009096]; CENPA (CORUM) [PMID 15009096, 27499292]; CENPB (CORUM) [PMID 15009096, 27499292]; CENPC (CORUM) [PMID 15009096, 27499292]; CENPH (CORUM) [PMID 15009096, 27499292]; CENPI (CORUM) [PMID 15009096, 27499292]; CENPK (CORUM) [PMID 15009096]; CENPL (CORUM) [PMID 15009096, 27499292]; CENPM (CORUM) [PMID 15009096]; CENPN (CORUM) [PMID 27499292]; CENPO (CORUM) [PMID 15009096]; CENPT (CORUM) [PMID 27499292]; CENPU (CORUM) [PMID 15009096]; COBLL1 (CORUM) [PMID 15009096]; CSNK2A1 (CORUM) [PMID 11239457]; CSNK2A2 (CORUM) [PMID 11239457]; CSNK2B (CORUM) [PMID 11239457]; CUL4A (CORUM) [PMID 15009096]; DDB1 (CORUM) [PMID 15009096].
SSRP1 is in a complex with DDX21 (CORUM) [PMID 15034300]; DHX38 (CORUM) [PMID 15009096]; DHX9 (CORUM) [PMID 15034300]; EIF3L (CORUM) [PMID 16522924]; FBL (CORUM) [PMID 15009096]; H2AC1 (CORUM) [PMID 27499292]; H2AX (CORUM) [PMID 16522924]; H2BC26 (CORUM) [PMID 16522924]; H2BC3 (CORUM) [PMID 27499292]; H4C1 (CORUM) [PMID 16522924, 27499292]; H4C11 (CORUM) [PMID 16522924, 27499292]; H4C12 (CORUM) [PMID 16522924, 27499292]; H4C13 (CORUM) [PMID 16522924, 27499292]; H4C14 (CORUM) [PMID 16522924, 27499292]; H4C15 (CORUM) [PMID 16522924, 27499292]; H4C16 (CORUM) [PMID 16522924, 27499292]; H4C2 (CORUM) [PMID 16522924, 27499292]; H4C3 (CORUM) [PMID 16522924, 27499292]; H4C4 (CORUM) [PMID 16522924, 27499292]; H4C5 (CORUM) [PMID 16522924, 27499292]; H4C6 (CORUM) [PMID 16522924, 27499292]; H4C8 (CORUM) [PMID 16522924, 27499292]; H4C9 (CORUM) [PMID 16522924, 27499292]; HJURP (CORUM) [PMID 27499292]; HNRNPC (CORUM) [PMID 15034300].
SSRP1 is in a complex with HNRNPR (CORUM) [PMID 16522924]; HSPA5 (CORUM) [PMID 15009096, 16522924]; HSPA8 (CORUM) [PMID 15009096]; KIF23 (CORUM) [PMID 15009096]; NEK9 (CORUM) [PMID 14660563]; NPM1 (CORUM) [PMID 16522924]; NUP93 (CORUM) [PMID 15009096]; PABPC1 (CORUM) [PMID 16522924]; PLPPR3 (CORUM) [PMID 15009096]; PRPF8 (CORUM) [PMID 15034300]; RACGAP1 (CORUM) [PMID 15009096]; RING1 (CORUM) [PMID 15009096]; RNF2 (CORUM) [PMID 15009096]; RSF1 (CORUM) [PMID 15009096, 27499292]; SHCBP1 (CORUM) [PMID 15009096]; SMARCA5 (CORUM) [PMID 15009096]; SRPK1 (CORUM) [PMID 15034300]; SRRT (CORUM) [PMID 15009096]; SSB (CORUM) [PMID 16522924]; SUPT16H (IntAct/CORUM) [PMID 10421373, 11239457, 14660563, 14681455, 15009096, 16522924 and 5 more]; TOP2A (CORUM) [PMID 15034300]; VIRMA (CORUM) [PMID 15009096]; WDR11 (CORUM) [PMID 15009096]; WTAP (CORUM) [PMID 15009096]; ZC3H13 (CORUM) [PMID 15009096].
SSRP1 is in a complex with ZFP91 (CORUM) [PMID 15009096].